Organism: Homo sapiens
Source: Harmonizome dataset PFOCR Pathway Figure Associations 2024
Set type: pathway
Association: protein-pathway associations extracted from figures in published literature
Measurement: association by literature curation

Genes (8):
RHO ZRANB3 CEBPD PI3 RALGDS HES1 HES5 PTEN

Gene list: PMC3070611__F4
One of experimental result from pathways intersection (Pathway Figure Optical Character Recognition, )
Study: PMC3070611
Link: https://pfocr.wikipathways.org/figures/PMC3070611__F4.html
